# postsynaptic component localization variant

Organism: Caenorhabditis elegans
Source: WormBase phenotype annotations

Animals display variations in the distribution of the constituents of the postsynaptic side of the active zone, compared to control animals, that are required for receiving signals from the presynaptic side.

Genes whose perturbation gives this phenotype (3):
- oig-4 (Immunoglobulin domain-containing protein oig-4): (allele) WBPaper00038066
- unc-55 (Nuclear hormone receptor unc-55): (allele) WBPaper00040787
- daf-7 (Dauer larva development regulatory growth factor daf-7): (allele) WBPaper00057227

Identifier: WBPhenotype:0002262
Parent terms: is a postsynaptic region morphology variant
